Set: HP_ABNORMAL_PERIPHERAL_ACTION_POTENTIAL_AMPLITUDE
Species: Homo sapiens
Database: MSigDB 2026.2.Hs, Human Phenotype Ontology
Description: Abnormal peripheral action potential amplitude. An anomaly in the magnitude of the action potential along a peripheral nerve, that is, of the rapid rise and fall of the electrical membrane potential of the nerve. []
Exact source: HP:0030179

Members (46):
- LITAF (lipopolysaccharide induced TNF factor)
- TBCK (TBC1 domain containing kinase)
- SETX (senataxin)
- SPTLC2 (serine palmitoyltransferase long chain base subunit 2)
- GTPBP2 (GTP binding protein 2)
- VPS13A (vacuolar protein sorting 13 homolog A)
- HK1 (hexokinase 1)
- MORC2 (MORC family CW-type zinc finger 2)
- CCT5 (chaperonin containing TCP1 subunit 5)
- MPV17 (mitochondrial inner membrane protein MPV17)
- FDXR (ferredoxin reductase)
- SORD (sorbitol dehydrogenase)
- NDRG1 (N-myc downstream regulated 1)
- BAG3 (BAG cochaperone 3)
- HSPB8 (heat shock protein family B (small) member 8)
- SBF2 (SET binding factor 2)
- RNF170 (ring finger protein 170)
- SPTAN1 (spectrin alpha, non-erythrocytic 1)
- CADM3 (cell adhesion molecule 3)
- DNAJB6 (DnaJ heat shock protein family (Hsp40) member B6)
- BSCL2 (BSCL2 lipid droplet biogenesis associated, seipin)
- EMILIN1 (elastin microfibril interfacer 1)
- KARS1 (lysyl-tRNA synthetase 1)
- TRPV4 (transient receptor potential cation channel subfamily V member 4)
- ATL1 (atlastin GTPase 1)
- TFG (trafficking from ER to golgi regulator)
- PMP2 (peripheral myelin protein 2)
- ALS2 (alsin Rho guanine nucleotide exchange factor ALS2)
- NEFL (neurofilament light chain)
- DHX16 (DEAH-box helicase 16)
- RAB7A (RAB7A, member RAS oncogene family)
- UQCRC1 (ubiquinol-cytochrome c reductase core protein 1)
- ATXN1 (ataxin 1)
- FXN (frataxin)
- COX18 (cytochrome c oxidase assembly factor COX18)
- UBA1 (ubiquitin like modifier activating enzyme 1)
- DARS2 (aspartyl-tRNA synthetase 2, mitochondrial)
- LMNA (lamin A/C)
- SYT2 (synaptotagmin 2)
- SIGMAR1 (sigma receptor chaperone 1)
- UNC13A (unc-13 homolog A)
- VAMP1 (vesicle associated membrane protein 1)
- ATL3 (atlastin GTPase 3)
- RFC1 (replication factor C subunit 1)
- SPTLC1 (serine palmitoyltransferase long chain base subunit 1)
- GDAP1 (ganglioside induced differentiation associated protein 1)
